oxidoreductase activity acting on paired donors with incorporation or reduction of molecular oxygen reduced flavin or flavoprotein as one donor and incorporation of one atom of oxygen
Homo sapiens, miEAA, miRPathDB GO Molecular function mature

microRNAs (1):
- hsa-miR-3191-5p
